portion of connective tissue
Danio rerio, FishEnrichr library Anatomy GeneRIF Predicted zscore

Set type: genes predicted for the term from their co-expression with genes already linked to it

Genes (48):
adgra2, ahr2, angptl2b, boc, cav1, ccdc80, cdh2, cdh5, cdon, col12a1a, dtnba, dusp6, epas1b, fgfr2, foxc1a, foxc1b, gpib, heg1, hspb7, itgb1a, jag1b, lama5, loxl3b, ltbp3, lum,
mdka, mmp15a, mmp2, mvp, myh10, myo1cb, myo1ea, notch1b, nppa, ntn2, pdgfra, popdc2, rnf207b, rock2a, smtnl2, sox9a, sparc, tgfb2, tgfb3, tp63, trpv4, vgll4b, zeb1b
